Phenotype: abolished protein localization to pericentric heterochromatin during vegetative growth
Species: Schizosaccharomyces pombe
Database: PomBase single-locus phenotype annotations
Description: A cell phenotype observed in the vegetative growth phase of the life cycle in which the localization of a protein to pericentric heterochromatin is abolished.
Identifier: FYPO:0003074
Synonyms: abolished protein localisation to centromeric heterochromatin during vegetative growth; abolished protein localisation to pericentric heterochromatin during vegetative growth; abolished protein localization to centric heterochromatin during vegetative growth; abolished protein localization to nuclear centromeric heterochromatin; protein localization to centromeric heterochromatin abolished during vegetative growth; protein localization to pericentric heterochromatin abolished during vegetative growth
Parent terms: is a abnormal protein localization to chromatin during vegetative growth; is a abolished protein localization to chromatin
Child terms with annotated genes: abolished protein localization to heterochromatin at centromere outer repeat (9)

Genes whose perturbation gives this phenotype (12):
- dcr1 (dicer): dcr1delta (deletion, Chromatin immunoprecipitation experiment) PMID:15615848; dcr1delta (deletion, Chromatin immunoprecipitation experiment) PMID:22895252
- rik1 (CLRC ubiquitin ligase complex WD repeat protein Rik1): rik1-304 (unknown, Not assayed or wild type, Chromatin immunoprecipitation experiment) PMID:10766735
- rdp1 (RNA-directed RNA polymerase (RDRC) Rdp1): rdp1delta (deletion, Chromatin immunoprecipitation experiment) PMID:22895252
- chp1 (heterochromatin (HP1) family chromodomain protein Chp1): chp1delta (deletion, Chromatin immunoprecipitation experiment) PMID:15615848
- php2 (CCAAT-binding factor complex subunit Php2): php2delta (deletion, Chromatin immunoprecipitation experiment) PMID:39747188
- cut8 (nuclear proteasome tethering factor Cut8): cut8delta (deletion, Chromatin immunoprecipitation experiment) PMID:24710126
- tas3 (RITS complex subunit 3): tas3delta (deletion, Chromatin immunoprecipitation experiment) PMID:15615848
- ago1 (argonaute): ago1delta (deletion, Chromatin immunoprecipitation experiment) PMID:15615848; ago1delta (deletion, Chromatin immunoprecipitation experiment) PMID:22895252
- clr4 (histone lysine H3-K9 methyltransferase (Suv39) Clr4): clr4delta (deletion, Chromatin immunoprecipitation experiment) PMID:15615848; clr4delta (deletion, Chromatin immunoprecipitation experiment) PMID:31278118; clr4delta (deletion, Chromatin immunoprecipitation experiment) PMID:22895252; 1 more
- swi6 (heterochromatin (HP1) family chromodomain protein Swi6): swi6delta (deletion, Chromatin immunoprecipitation experiment) PMID:21211723; swi6delta (deletion, Chromatin immunoprecipitation experiment) PMID:16762840; swi6delta (deletion, microscopy) PMID:31278118
- moc3 (DNA-binding transcription factor Moc3): moc3delta (deletion, Chromatin immunoprecipitation experiment) PMID:39747188
- php5 (CCAAT-binding factor complex histone fold subunit Php5): php5delta (deletion, Chromatin immunoprecipitation experiment) PMID:39747188

Further genes annotated to more specific terms (4):
- clr3 (class 2 histone deacetylase Clr3)
- cnp1 (centromere-specific histone H3 CENP-A)
- raf1 (CLRC ubiquitin ligase complex WD repeat subunit Raf1/Dos1)
- raf2 (CLRC ubiquitin ligase complex subunit Raf2)
